Stress, Psychological
Homo sapiens, Enrichr library DisGeNET

Set type: genes associated with a disease
Resource: https://www.disgenet.org

Genes (64):
OXTR, DEFB103A, TNF, ADRB1, DBP, CALM1, GAL, MECP2, LEP, ADRB2, DRD4, ADCYAP1, COMT, CAMKMT, FMR1, CRHR1, CYP21A2, ACE, IDO1, GABRA6, SLC6A4, HTR3A, LBP, GAD1, DEFB103B,
KLF6, ADCYAP1R1, IFNG, SERPINE1, AVPR1A, HDAC1, CNR1, DUSP2, GRIA3, CRH, NR3C2, APOE, HTR2C, FKBP5, SLC1A1, IL6, ABO, CALM2, IL1B, MAOA, BDNF, KRIT1, NFKBIA, TLR2, OPRM1,
PNMT, AVP, IL1A, MORC1, PER2, PLAT, FASN, NR3C1, GABRA2, CALM3, KCNJ6, PSMG1, MEFV, HSD11B2
